Organism: Homo sapiens
Source: Probes & Drugs

Targets (7):
- ACVR1B (activin A receptor type 1B): inhibitor; biochemical pActivity 6.45; cellular pActivity 6.28
- CYP1A2 (cytochrome P450 family 1 subfamily A member 2): biochemical pActivity 4.3
- HTR2B (5-hydroxytryptamine receptor 2B): biochemical pActivity 5.73
- MAP3K2 (mitogen-activated protein kinase kinase kinase 2): biochemical pActivity 5.66
- SIGMAR1 (sigma receptor chaperone 1): biochemical pActivity 5.0
- SLC6A3 (solute carrier family 6 member 3): biochemical pActivity 5.0
- TGFBR1 (transforming growth factor beta receptor 1): inhibitor; biochemical pActivity 7.6; cellular pActivity 6.61

Compound: TP-008
